ELF1_HepG2_hg19_1 (part 2 of 3)
Homo sapiens, Harmonizome dataset ENCODE Transcription Factor Binding Site Profiles

Set type: transcription factor binding site profile
Association: gene-transcription factor binding site profile associations by binding of transcription factor near transcription start site of gene in cell line
Measurement: transcription factor DNA-binding by ChIP-seq

Genes, continued:
HAGH WDCP LOC143666 LINC02870 BLOC1S1 PMS2 CCDC24 UBTD2 ARHGAP18 PUSL1 ZNF837 FMO4 ZMYND12 SOX13 PGBD4 PPP1R15A SCAF11 ARCN1 RND2 VOPP1 CDKL1 TYMP CRYZ TTC17 TRAPPC1
VRK2 CABLES2 TTYH3 H2BC17 RUFY4 MIR4792 CHORDC1 LOC100130987 SIGMAR1 ETS2 ZFAND3 CDKN3 CDNF PHTF1 POGK HOTAIRM1 METTL23 LOC652276 FASTKD1 ZNF554 ARHGAP1 RBM25 FKBP9 CEP57 CYCS
ACAD9 MRPL23 ELL CTIF RRP15 UFC1 EXOC3 EIF5A ZNF480 TMEM169 CPT2 ARIH2 SF3B1 SYNGR2 DVL2 KATNAL1 GRK5 SLC9B1 FGFR4 RFX1 ELMOD3 PQBP1 RNF31 BANF1 MPHOSPH6
DIP2C-AS1 LOC401052 RUSC2 STOX1 PUM3 PSMA3 HSD17B11 DCAF10 CDPF1 AGFG1 OSBPL11 MUM1 ARMCX5 COG1 DNAJC27-AS1 PLEKHA8 LOC100129518 RFC5 IDNK MLEC INVS HIP1R PCIF1 RASA2 URB1
CDK19 ABHD17A ERCC4 FAM168B VPS8 CDK9 MORF4L1 TOP3A IFI35 DDX42 MIR3142 BEND6 UFL1 PABIR2 LSM6 IPPK TAF8 RANBP6 ZNF646 XBP1 DNPEP DOCK8-AS1 MED20 C3orf18 TRADD
R3HDM1 KLHL28 NOXA1 ZC3H4 NEU3 RSRC2 ARMC9 METTL5 ZNF707 ORAI3 KIAA0586 LINC00235 CCDC47 HSF1 FAM20B HDDC2 CTBP1-DT DPM1 ZDHHC9 BDNF-AS SPNS1 LOC100134868 FTH1 C17orf100 TINAGL1
ZNF416 MIMT1 RPL7 ZNF767P AKIRIN1 IGF2R AKAP8L LRRC49 NOL4L SEH1L SPR SMAP2 APOL1 SH3BGRL B9D1 MSH2 TAF12 LONP1 USP34 CCDC122 MCM2 REV1 SCYL2 TTLL4 PRRG2
SYAP1 NGDN C1orf74 COQ4 KCNH8 EIF4ENIF1 ZNF23 CPSF1 FAM32A KIF24 PSTK TOR1B AFMID LETMD1 EIF1AD MYO1H PDLIM5 HELZ2 DBNDD2 ISG20 GPBP1L1 CIP2A RANBP9 CLSPN CEP104
RHOBTB3 NAGK GLYCTK ALKBH1 MIR3939 LOC100288181 UBE2D4 BHLHE40 GPATCH1 WDR4 CCNT2 GTF3C2 EOGT TOM1L2 THEM6 ARMC8 RCAN1 HOMEZ SEPTIN10 ATOSA MIRLET7I KAT2A POLR2G FUS ROCK2
ZBED8 SRRM1 AFTPH NUBP1 POFUT3 ANKRD20A4P MRPS10 SMC4 HSPA14 SCN3B ADAT2 RPL36 MED16 EEFSEC MACF1 SETDB2 MYL12B CCNK KATNA1 RNF214 SPATA20 SCAMP3 LRFN4 NEK5 ZNF79
PEX6 OBSL1 CCDC69 GFUS STX16 ZNF28 FOSB MRPL51 ANO9 WASHC3 GTF2B SEPTIN7P2 STK35 TCTN1 TTI2 IFTAP FBLN1 BBS12 HOXA4 INSIG2 SRM HSCB ALKBH2 FBXW5 DRC8
CCDC157 SEPTIN7 HDHD3 AFG2A ZNF76 SNORA67 C9orf43 UQCC3 MICU2 TERC TTF2 SLC25A20 FGFR1 MEN1 POLL RNF2 CRYZL1 EMID1 ZNF628 MOCOS GAPVD1 ARPC5 RAB40C CDC42EP4 FADD
PLCXD2 SRSF8 PPP1R9B MIR4515 ALG5 MOB3A ARRDC2 ZIK1 IFNGR1 PHF5A ZNF189 BLM FICD L3MBTL2 FERRY3 NPHP1 CACNA1S MIR4651 NUDT7 LYSMD3 RPL13AP5 H2AC6 UBC MRPL35 EIF2S3
TRAF3IP2-AS1 PNPLA2 RAB3GAP2 CHURC1-FNTB SRP72 LINC02897 CCDC74A FYRD1 BNIP1 EIF3B ATG4A SERPINI1 SLC27A4 TXNIP ZMIZ2 LAP3 DMTF1 CAMK2N1 NDUFA11 ZNF790 DYNC2I2 HERC6 PTPRG OSBPL10 UBE2D1
NOLC1 ENTREP2 NOAZFP PTEN WDR59 TNFRSF1A MCFD2 PC SLC26A1 L2HGDH TMEM253 DEPDC1B ARPC4-TTLL3 EIF3K RAD23B CT45A1 RAD9B C7orf25 FAN1 NCAPD3 ZDHHC24 SLC25A3 MED31 PYGL ZNF883
SS18 ADAT3 SERTAD3 DCP1A PSME3 EXOSC9 SERINC3 CLPB LIN52 FOXD2 TP53RK TLE4 OPA1 KRR1 LOC646903 MIR181A2HG PDP2 MPHOSPH8 LOC81691 INO80E CASP3 GRWD1 SMARCA1 MRPL11 ASL
CYBC1 TNFRSF10B TBC1D2 THUMPD2 DEMA1 SREBF2 WIPI1 MFAP1 ARHGEF16 ZKSCAN7 HSPA5 SGSM2 OSBPL3 KDELR3 CRLS1 TRAPPC2L KNOP1 WASH2P KLF16 ZNF700 SND1 ZNF599 FGA TMEM238 MIR1181
ARHGEF25 COXFA4L3 AGA YTHDC1 SNORD49A LOC100130691 SEC23IP PACRG MTHFD1 LACTB ZNF672 COX5B TMEM126B DENND6A OGFOD2 TAB3 ITPR1 ELP5 PLEKHA1 ZNF799 ANAPC11 FDX1 NPHP3 SAR1A IL27
ZNF596 ZBTB24 PPARD RTCA VRK3 MIEF2 LPP ZNF442 YES1 ZNF773 U2AF2 ZGPAT RBM6 RAB14 SRSF5 SRRM2 ARGLU1 ZBTB26 ZNF524 HOMER1 USP49 MGRN1 SCRIB MFSD6 PSMD14
ZNF503-AS2 SHCBP1 GJD3 ING4 SLC29A3 MTMR9LP WDFY2 PPP6R1 ZNF100 DUS4L FABP5 TFAP4 ANKRD27 RPUSD1 RBMXL1 VAV2 ETF1 PIDD1 FAM76B ZFAND6 ERMAP MAF1 MIR3925 TRMT5 DORIP1
CCDC142 HIF1AN NR0B2 NICN1 TIMMDC1 ZC3H7A WDR48 VIRMA PRORSD1P GAN KATNB1 HELLS CCDC126 DNTTIP2 FRK PTH2 POGLUT2 CAP1 HMGB2 FGF21 ZBTB49 AHSA2P MAGEF1 GTSE1-DT LIPA
ZAP70 RNF44 AIRIM TTLL12 RGS9BP YPEL3 SLC35B2 NDUFB1 NID1 NRSN2 FAM111A FKBP15 ZNF281 ATXN7L3B SYT5 ZFP30 TP53BP2 MRPS7 PACRGL RPAIN CTU2 RNPS1 CLTB WASF1 MRPL48
ZNF653 RMRP LARP7 CDR2 CMC1 ZFP37 ARF4 URB1-DT DRC3 PDP1 ZNF283 TMEM39A RAB2A POLR3D NDFIP2 LINC00029 USPL1 ADCK1 SASS6 ARID5A STK4 LOH12CR2 CCAR1 ANAPC7 CEP95
LOC100507250 LGALS8-AS1 SPATA6L MRPL12 EXOSC5 KYAT1 FOSL2 PLEKHM1P1 RALGAPA2 WDR87 EIF2B1 ASCC1 COX16 NOM1 LOC642846 CAB39 F11R HYAL3 LOC100506469 EPC2 CXADR ZSCAN9 PPP6R3 STK25 IGFLR1
DNAJC4 SYS1-DBNDD2 NUP42 CENPN GLS2 PHRF1 ZNF223 SPEN MYL6B DNASE1 ADGRG3 SLC35D2 C1orf52 PES1 TMEM91 TBCK NUDT2 VMAC EIF5 CLPTM1L ARHGEF11 APOE MTERF3 PLAA RAB5A
UQCRQ TAF7 ATXN7 S100A6 RPL38 CCDC121 MTMR4 PWP1 PDCD7 SNAI3 DCAF17 PTCD3 LCMT1 CIAPIN1 ZCWPW1 POLR2A EXO5 RBM12B-AS1 EXTL3 RPS13 USP24 USP10 LACTB2 TMED8 ATXN2
MIR658 CNOT12 HAUS1 BORCS7 LEMD3 TCTN3 ALKBH8 CTDSPL2 ENY2 ZNF830 AMD1 FN1 AGPS SACK1H MIR1292 DYNLT4 SRSF3 AP3B1 MRPL52 SNORA17B SPEF1 PRMT6 PKD2 MED30 NAXE
FLVCR1-DT NUP153 EMC8 COX6A1 PEDS1 FBXO22 CD8A HSPBP1 BLOC1S2 C15orf40 TUT7 BTN3A3 DAO GNPAT NT5C TMUB2 PIP4K2A TRMO MKRN2 ZNF582 CISH TASP1 ETV4 NSUN5 FAM201A
MED23 TRMT13 CDC37 ZNF566 RSPRY1 CAPRIN2 TBC1D9B LOC100289230 PIGQ SETMAR ITGAV TIGAR BCOR GALNT7 COCH ESYT1 CSNK2A1 NPHP3-ACAD11 CTDNEP1 KIF16B EPB41L4A-AS1 NDUFB3 VAT1 LAMP1 GPR160
CEBPB NBAS LOC554206 LINC00239 CNST GCSH TMEM50B TMEM259 ABHD18 HPF1 UFD1 MIR3917 PRPF38A PDXDC1 DDX50 RPL23AP7 RNF145 FLAD1 CEP41 ILRUN TRIAP1 KDM6A RADX MIR3199-2 PEX14
STX5 NT5C2 NR1H3 EML4 TUBGCP2 PROSER2 SHLD2 SPAST PHF12 CAPN1 C8orf33 MIR663A TRAPPC9 FBXL20 NAA35 CSTF2 ENO3 TMEM82 TIMM13 CIRBP NCK1 FIRRM ABI2 SPA17 TMSB4Y
CKS2 ACADS TK1 SPEF2 TMEM50A UBXN7 LGALS3BP CPLX2 SRF TFF3 ZNF274 RPA2 DR1 MGME1 GNB2 HSPA4 SRP54 ATP5PB TSLIG3A MST1R VTA1 DUS1L PMS2P1 MAP2K3 RABL6
NAGLU ANKRD13D UBLCP1 MAFG MLLT6 MTHFS TADA3 FNTB PLPP6 ZDHHC14 SMARCD3 SNORA44 NTMT1 NIFK KAAG1 ZNF347 MFAP3L ACSL5 MCM4 LOC648987 TRMT1 CD63 FOXA3 MIF4GD ASB6
RPS14 TNFRSF12A TTC9C DNAJB12 C20orf144 CCDC18 TSNAX RPL13 TRIM52 RGL2 PEX3 CENPW AKAP11 GDF9 MIR4785 PMEL SNRPD2 SUCO ZNF547 ALG1 FCSK SPC25 FOXJ3 TSLIG3C TAOK2
TIMM10 EXD3 CCT7 USP22 CSTPP1 VPS37C ASAP2 LAPTM4A GAK ANKRD54 LPP-AS2 COG7 EPS8L2 NECAP1 PITPNA ERI2 CES2 GSAP ZNF10 GNG3 AK9 SRSF2 SMARCC1 MAP2K4 PEX19
PRDM10-DT NOL8 ZNF227 CYTH2 BTBD9 PSMC4 ACYP1 TCN2 COQ8B UBR5 GLTPD2 EEIG2 GMFB PPP6R2 MKRN3 ZNF285 MIR143 KBTBD2 LRRC46 RAD52 PRKAR2A MRPL38 TP53I13 HRAS H1-4
RPL15 THPO C19orf53 PNP SDHAF3 CRTC2 MPDU1 FCHSD2 PSMA4 CLDN23 UVSSA DICER1-AS1 C4orf46 LOC644961 FAM120AOS CEP97 SNRNP25 MAPK1IP1L ARAP1 HSPD1 MIEF1 SESN2 MAD2L1BP DICER1 MAU2
QRSL1 MIR618 SEC13 C12orf60 KBTBD8 PSMC2 ZCCHC4 MIPEP FAM193B MDM4 SUGP1 TMF1 NCOA2 RHOF SIRT6 DNPH1 AAK1 TYW1 GOLGA3 CPEB2 HDAC3 PSMG1 DPP8 SNORA71E SELENOO
BIRC2 ZNF26 LINC00339 LONP2 WDR45B SLC25A38 FTL VPS28 FIBP BIRC5 ATP6AP2 COPS6 XIAP MUC2 TMEM33 HSD17B12 ZMAT5 PAK4 RPAP3 RRBP1 ARL5A CTNNB1 ABCC4 ZNF570 PSMG4
NUDT13 SLC38A12 SP110 GIPC1 FAM177A1 MIEN1 ABCD3 CREBRF TYMSOS ZNF138 ZNF17 CFAP53 SUPT4H1 RUMY1 GANC DDIAS EDC4 PTK6 IPMK DCUN1D2 PABIR1 DENND4B TTC8 ROM1 B4GALT1
AIFM3 TNKS2 PRKCSH PEG3 MLX SF3A1 TNPO3 MCM7 PATL1 RDX FAM151B RPS5 ASAH2 CXXC1 PGS1 TTC21A FOXN2 EFCAB11 SNTB1 RNF34 PPP4R3A SRARP ZNF780B SLC25A5 MIGA2
RPP40 ZBED1 CHST7 EPM2A LHFPL2 CERS5 SPATA2 VPS36 NPAT NDUFAF7 PAFAH1B2 EHMT1 PSMD2 E2F8 MINDY3 CCDC174 MOV10 HELB PARP9 SNORA6 MRTFA LSM3 RPL9 USP43 LRIG2
ABCA11P NOTCH2NLA MAML1 SMARCAL1 RFXANK FBXO24 COPS4 SLC30A5 GINS2 SDC1 ZNF530 EPDR1 ZBTB43 ATMIN DSP MPG LRR1 RNPEP ORMDL3 WTAP CIPC AFF4 HAUS4 KCTD3 ALG12
ELAC1 ANKRD13C-DT SNHG11 KMT2C INAFM1 DMXL2 NMB IFT70B FBXO36 OSGIN2 RNF121 SART3 MCTS1 APOC2 RAP1B TFAM MTO1 DLEU2 MTRFR CREM AIFM1 ERV3-1 NAT10 DRC7 SNX7
ZC3H10 WDR81 MIGA1 MCF2L INTS8 SELENOK MTRR CLCN7 PHACTR4 STX7 RAB42 SAMD8 A2M DLAT BORCS5 ZFHX2 DEF6 TRAPPC6A IQGAP3 LPCAT4 SMG8 APH1B SH3GLB1 SRP19 MED14
EIF2B3 VTI1B USP4 TWF1 CCDC198 ISG20L2 PTGR2 LINC00862 P3H1 TAF1C FAU NSUN3 WDR41 RAP2C WDR26 SMAD4 WDSUB1 MIS18BP1 UBIAD1 USP30 CALM1 SNX14 RPL27A COL9A2 TMEM223
H2AC13 DAGLB TMC4 GPR155 DCLRE1A SMARCE1 DHX57 ITPKC CEP44 UVRAG ENKUR GGPS1 SLX4IP CHD6 KIF20B FAM53B PACSIN3 TMCO6 WHAMM COPS2 ABCB7 DNAJC24 FCHSD1 TMEM87A TRNT1
DBI PAF1 POLR2E ELOF1 MST1 ZCCHC2 NIPSNAP1 ZNF670 PICK1 INTS6 YKT6 ADCK5 MRPL10 SNORD104 TRIQK CCT5 PSMA2 CWC27 FGFBP3 NOP14-AS1 PEX26 AAAS RHOG MIR4754 CAMTA1
PIGN LAG3 SNORD24 LOC153684 NOP16 SHQ1 NOL12 EIF2AK3 HNRNPUL2-BSCL2 PNKP CCNT1 NAT9 COG2 GFM1 SAMD15 SMAP1 COMMD9 DPAGT1 GTF3A ANXA5 MED29 NARS1 RPL27 RPS6 STMN3
ETFA NKAPD1 ZNF226 IDE RNF111 ETFDH STAU1 CADM1 RARRES2 RPS6KB2 CCDC14 CELF1 RAP2A TFRC PRICKLE3 PHF13 PRDM10 SOWAHB DDB1 SART1 H2AC15 ANXA2R INO80D SYNJ2BP-COX16 MIR4664
IL4R XRCC6 NUP88 TTC7A CCDC107 C1RL-AS1 SERBP1 ADRM1 ZNF277 LCK BZW1 RIN3 PAXX NSMCE2 MXD3 ASH2L CARD8-AS1 RWDD1 TUFT1 NBN PCYT1A NCOR1 RCC1L COX5A STEEP1
ZNF112 ALYREF ARL4A ZNF487 MRPL37 SLC35A1 ZNF212 TFIP11 SFR1 RANBP2 ATP2A2 PABPC1 ANAPC1 KLHL27 NHLRC2 SMG7 USP39 FAM204A DELE1 COPG1 MBTPS2 MIR632 SLC44A3 WDR27 ATAD1
MICAL1 ELOVL5 SLC15A4 PPCDC KDM4C TEN1 EDEM1 ORMDL1 DNAJC9-AS1 CCDC82 RAB1A ZNF431 EPS15 MTRES1 NOL10 MUS81 CCP110 TMEM43 PRR14 RAB5B MAIP1 NME7 CCNE1 UBR4 HMGXB3
MMACHC PIGL JADE1 SLC17A5 SLC6A9 SAP18 MIR4767 CHAF1A SLC39A11 PRPF38B DYNC1I2 DNAH6 CHD8 BAHD1 GLTP GGA3 APOD MMP15 FBXO31 POLRMT RBM18 UTP15 MINK1 ISCA2 WDR75
HNRNPH2 IL10RB CENPU VPS16 SSH3 PPP2R5A ZNF398 ZNF101 MRPL39 ACSF3 SYNGAP1 ZNF708 DIABLO GPD1L ZNF789 GDE1 SLC30A6 ANKHD1-EIF4EBP3 PCSK7 RNASEK-C17orf49 ADGRG1 AFF1 RIOK1 COX17 TPCN1
LOC100506844 RAB26 TEX2 C1orf122 ZBED5 NXT1 NBEAL1 GOLPH3L RABGGTA ENTR1 RICTOR BTBD8 ZNRF2 GCA TANGO6 RBM19 SNORD110 STT3A RALGAPB RPL17-C18orf32 SLC25A53 LARS1 JAG1 ZNF436-AS1 ZNF324B
SLX9 SLC7A5P2 GUSB NUDT8 PDS5A EIF2B2 MORF4L2 ZNF432 POLR3C FOXA1 AIFM2 COA3 UBN2 IVNS1ABP NCBP2 LOC286190 WBP2 SLC30A9 NAE1 PNRC2 HTRA2 ZNF396 IKBKB GLE1 TYW5
HDAC11 HACD1 TUBB4B ZC3H12C FBXL3 FAM50B ORC4 C2orf42 NME9 C5orf22 RHOJ NOTUM CEP120 BIVM ZNFX1 DHFR PDS5B LOC730102 PSMB4 OPHN1 PCK2 METTL25B SNRNP200 AARS2 TMEM11
HDAC4 KIF18B BAD SH3BP5L SLC31A1 EOLA1 ELP6 MAP3K12 ALKBH6 DDHD2 RRP1B ZNF91 CRTAP SLURP1 IMMT EPO BLOC1S5-TXNDC5 CSNK1E RSAD1 ATP2B4 QARS MGAT2 DBNL UBFD1 RPS15A
LOC391322 TMEM69 PRKAA1 NFX1 RBBP7 SENP7 NKIRAS1 HMGCL DNAJB11 ATP6V1E1 HHAT SMC1A ANG HEXIM2 INCENP RAB11A EDRF1 PCBP1 VDAC1 TSLIG3B MARCHF5 NSA2 HSPB1 C8G UTP20
TIMM29 TTC27 ERCC6L2 CLPP NKAPP1 ACTR2 POLR2D HEMK1 ZNF543 TREX1 MED27 ABCC1 MAN1C1 CMTM3 DDX20 BAZ1B GADD45B SNORD50B KIF1C DROSHA ZNF394 FADS1 ZNF581 ZNF689 LINC00309
CRIPT HPX NIT2 IRF2 PDCD11 C18ORF21 XAB2 SIAH1 PRKAR1A MRPL40 SPHK2 ARPC3 HERC4 SECISBP2L GORASP2 CST3 PCED1A DHTKD1 PGPEP1 SNORA80B ACOX1 SF3B3 ZG16B PPP1R9A RUSF1
MLLT10 BNIP3L KLHL42 DDX19A ANKS1A RTEL1 SLC7A6 BAG2 CDCA8 PSMB1 TRIP12 OGFR FBXL19-AS1 UHRF2 SLIRP SPTAN1 SNORD43 FRA10AC1 HNRNPA3 ISG15 PLAGL2 CAMSAP3 LOC100507053 AP3D1 STPG2
ATP8A1 ESCO1 ADAM9 SIX1 SOCS4 RBM22 SLC27A3 ECHDC2 PRAME MLLT11 CRADD ZSCAN26 KHK LOC642236 PPM1G FKBP7 STX10 MAP3K20 TRIM46 KPNA4 STAT2 SRR TM2D2 KCTD20 RNF181
AGXT SKP2 CDK8 ARPIN-AP3S2 ZNF629 SAP30L MIR611 RBMS1 ATP5MJ MIR4665 SPOP ATP5MC2 FGF19 C11orf52 STAG1 IQUB SMARCD2 SPECC1 EEF1AKMT3 PRKRA CRACR2B MAPDA UBE3B ATP5F1E SSH1
ZNF337 MRPS18C SPRTN ZNF48 GMPPB MAP3K9 ATP5MF MMP14 TTC13 ANXA9 CATSPERG SNAPIN ZNF580 LOC286059 TMC8 ETFRF1 ADIPOR2 PABPC4 ANKRD20A8P ZNF670-ZNF695 C16orf86 HNRNPU JKAMP PLXNB1 ZFAND1
AVEN IP6K2 GTF2H2C_2 MCPH1 CHTOP RPS2P32 TRAPPC3 DOK6 HYOU1 COPE HMGN2 SLC50A1 SNRPE AP1S2 ADD1 SMPD1 BSDC1 RACGAP1 PLEKHG3 COG6 RFC2 PKN2 NUP35 SLC38A9 AGBL2
PLAUR TOMM20L TALDO1 ARHGAP5 ATG12 ODAD3 GEMIN8P4 ALG8 MBNL3 EPHA2 ELK3 GSTK1 TXNDC11 RFT1 PCBD1 TUBA1C CASTOR1 CASP10 ANKRD28 MAPK1 PAN2 CTNNBL1 ZNF343 CFL1 CDKL5
PSMD6 EZR GDPD3 MRPL43 TMED9 UNC93B1 EBNA1BP2 CEBPZ MIR1-1HG MICOS10-NBL1 SHF ZNF181 MLST8 SCARNA16 NDST2 SFXN4 CPEB3 AMPD2 PSMD9 LINC00467 CSNK1A1 ANKRD39 TOE1 EIF3F PTP4A2
TRPC1 LINC00523 CD2BP2 ZFAND4 POLR3G PEX5 PDE5A DCTN2 SPACDR TOX4 TPP1 LCN8 DHX34 ARSD SP3 APOH EVI5L LOC100130950 SMIM15 NOC2L DDX21 PPM1F AP3M2 INTS10 POFUT1
TRPM2 LOC728175 STX4 TRUB2 LINS1 CCDC50 PLK1 HSPBAP1 ZNF460 ATF6B CDK2 ZNF774 H4C11 NUDT6 TMEM14C SFPQ ZRANB2 LMNB2 ZNF207 CCT6A2P UBR1 ZNF211 MIR1224 MTHFR DDX5
TOR1A CLK2 MAGEH1 RNF7 RAD51L3-RFFL SQSTM1 MMS22L ADK GDF7 PTPN21 CD276 SNORD105 MAPK7 VPS37B GDF15 MRPL3 TSSK6 CCNG1 DOCK6 APPL2 UGP2 USP20 MIR3188 THNSL1 WDR33
MORN1 TRAK2 FBH1 SLU7 ZUP1 BAG1 TMEM167A MIR3189 DHPS PCNA-AS1 GSK3B CNIH4 POLR2I IFFO1 CDKL3 PIM3 CEP290 DCTN6 TRMT2B CHURC1 VRK1 DEPDC5 GOLGA2 YTHDF1 LDLR
MXD4 SMC5 KIAA0825 WDR12 MIR7-3 ERMP1 CALR THAP12 MBD2 YIF1A CIAO1 TIMM8A ICA1L RAB32 KIF11 CHPF ARMH3 G3BP1 WDR25 TRPC4AP TRIB3 UQCR10 TPD52L2 RBL1 SNUPN
ZNF497 ATAD2 ATP8B1 TSFM HSD17B2 AMN1 RPL11 LOC145783 CCDC137 MIR1281 NEK3 SPG21 LOC100272217 BTBD10 ANKZF1 PRKCA TMEM245 MIR4707 LOC150776 LOC284632 COX6B1 SLC25A10 MYBBP1A STARD4 DTWD1
PIGG VPS13D SCRN3 GRB2 AKT1S1 SLC37A3 LIN7A DDX25 TMEM35B TOM1L1 RABGAP1L TBL2 MTM1 SORD NUP107 FLJ33534 ALDH6A1 TEX22 TMEM214 ZFAND2A ABHD14A VPS50 HOXA1 IFRD1 TRIM62
TBL3 IL6ST SLC25A11 MTHFD1L OAS1 PDXDC2P-NPIPB14P SH3BGRL2 SLAIN2 MAGI2-AS3 SNAPC3 SNAP29 CNOT9 CLCC1 TIPE1 TDRD7 C16orf46 CCDC34 JAGN1 ASB3 TSEN34 TBX6 MAB21L3 SPOUT1 OSBPL8 SPACA5
KIF3B BAK1 RPL41 SSUH2 MIF RPL23A VAPB JADE2 GLT8D1 POLR2J CKLF-CMTM1 YIPF4 WWP2 FLCN TMEM127 OSBPL2 SMARCD1 ZNF451 NUMA1 CLN3 ITGB3BP DENND6B CPLANE2 LPXN RNFT2
CARS1 ZNF286A PDPK1 ZNF568 UTP23 RPL14 DPM2 CMC4 SLC26A6 AARS1 RINL TBCB NARF TWF2 SASH1 RTEL1-TNFRSF6B POLD3 YAE1 KIAA1328 FIP1L1 DDX28 ZNF44 HES6 CCDC85B QNG1
ENTPD7 TSC22D4 PPP4R1L WWC2 KNL1 CWF19L1 CEP250 JTB SLFN5 CPEB4 RNF139 DPH1 KIF14 CMTM8 SMG7-AS1 COL18A1-AS1 ANLN PTRHD1 CBLN3 SIL1 CNNM3 RPL10A ZBTB7A NOP14 BCL10
RFWD3 CDKN2D PPP4R3B FBXO7 LMBRD2 DIS3 DDX3Y TAS1R1 ZNF84 SLC35C1 RMND5B P4HB XRRA1 ATPAF2 MOGAT2 TMEM205 FNBP4 UBAP2L SLC25A13 PHYKPL FRMD6-AS1 RDH14 NMD3 WDR24 RLIG1
GOLGA5 TXNDC17 NPFF BTAF1 PLA2G15 PIK3CA MED21 SLC22A31 RRP8 ZNF18 ATP6V1C1 RSBN1 HAUS7 DESI2 ZNF74 SNORD95 SEC24D MMADHC E2F7 HS1BP3 THOC5 ANKRD20A5P FBXL21P C14orf119 KAT5
FIZ1 SHPK RBM17 TXNDC15 E2F3 SNORD12 FTCDNL1 TSLIG2 LLPH SNX16 FBXL17 ZNF701 MTR RPL18A UCHL3 TYMS CCDC191 RALBP1 LRRC47 EPB41L4B DDX24 MTRF1L TMA7 LTO1 HAUS3
MIR4690 PFDN4 GSTO1 WDR35 CLDND2 TMUB1 UIMC1 ARHGEF18 LRRC58 P4HA1 H3P6 RECQL5 BLOC1S1-RDH5 FANCB SUCLG2 BUD31 B4GALT4 MBP EXOSC6 ABRAXAS2 PCDHA8 BUB1 MTERF4 DNAJC10 ATP5MK
OSMR RPH3AL GGCT IARS1 GPKOW PNPO SLC35B4 SFXN5 EML6 GRIPAP1 INO80 CDT1 MAFF PLBD2 SNORA50C MIR1915 SNX29 TPP2 ATP23 SERP1 MSANTD4 PRKCH EP400 SNORD15A PIP4K2B
PARL NOC4L VAMP5 ZNF572 POLR3A PDRG1 TP53I3 B3GALT4 ZNF300 ATP1A1 HOGA1 PRR14L MASTL TOR3A ZBTB11 TNPO2 CHCHD5 ZNF674 VAC14 PUS10 MFAP3 ZW10 ORC2 CAMKK2 ZNF787
TDG STK38 ZNF169 PPP1R12C ZCCHC10 UBR7 MOAP1 YIPF2 AKIP1 ALG3 BACE1 MTNAP1 SLC35D1 BLZF1 MIR153-1 PPIL3 KCTD16 PARP2 TRIP4 VCP GRB14 TSPAN6 ARIH1 EMC9 KXD1
FCHO2 ESRP2 PLEKHB2 B3GAT3 COX19 TMEM201 GNL2 MVK PPAN TMEM160 SPAG16 MRTO4 HECTD1 TTI1 DDX27 UQCC1 NOP53 LOC100289511 QRICH1 JPT2 CHST14 PISD ZZEF1 EIF1AY PLK4
SLC25A17 UBP1 SMPD3 FFAR4 NT5C3A CFDP1 HPS5 G6PD NICOL1 CTSC MLF2 ZNF587 SNORA64 WDR83OS IBTK AKTIP XRCC5 BCDIN3D LINC01465 ST7L RAD51B METTL21A DCAF11 RPL4 COX10
TBCE SLC17A9 TYSND1 CISD1 POLR3F SPTLC1 ABCD1 ANKRD17 ZNF594 NTRK1 NOP56 AKAP17A SRSF7 U2SURP TENT2 RIPK4 DUSP12 INIP KAT7 ZMYM6 SNORA21 TRAPPC2 SON MCMBP ZNF174
GLDC GALM ANKRA2 PTPN3 AKAP8 DNAJC11 CYREN NDUFC1 VWA1 DZIP3 AGAP3 MYNN NSFL1C NUDC ACTR6 ZNF37BP TOLLIP PAK2 RCOR1 TBCD CFAP52 ACADSB MYG1 C2orf69 TRAFD1
ADAM15 CNOT11 POLE3 GBA1LP ACVR2B GABARAPL2 ZFP69B JPT1 OCEL1 C1RL EIF2A MED10 NOL9 AHR SNF8 NPC1 SPIRE2 C18orf32 ANP32E PABPN1 NDUFC2-KCTD14 PSMD4 SCAMP1 KMT2D BOD1
H1-0 TMEM14A RAD23A KCTD18 ZNF780A RNASEH2C SLC20A1 LOC100507557 NDUFA5 DCTN3 GOLGA7 SDHB ZNF37A LZTS2 WWC1 SLC43A1 BTN3A2 EXTL2 NUP210 GMEB2 SNORD58A PSMD3 MTTP EXOC1 BUB3
CDK17 LTBR ANO8 MBD5 ZBTB2 ADAM22 YBEY H2BC4 TAF11 PNPT1 TCTA SLC38A2 ALDOA INTS15 ZFP91 RPGRIP1L ATF7IP2 DYM MIR145 UPRT BAZ2A MUL1 NEDD4 MMAA RASSF3
PARD6A RAD51C CBLL1 MTF1 EPG5 POLK APOM CALU PLPP5 HSPE1-MOB4 MIR17HG SLC25A46 ZNF808 FNIP1 CYP46A1 CNOT1 CNP DERL2 SOS1 SLC39A1 TIPARP-AS1 LMX1B LINC00324 SIPA1 EPB41L2
LETM1 VMA22 B4GALT2 ZFP36 ARID4A ZNF200 WASHC4 SH3BP2 PLEKHA3 WIPI2 ZNF414 DMAC1 ADI1 SOAT2 NMRK1 PRR5-ARHGAP8 KIAA2013 CALCB BRMS1L SCARNA13 RWDD2A TMEM147 SETD1B RPRD2 CCDC9
ZNF345 AP4S1 CEMP1 MRPS11 MTMR9 PRDM4 KCTD10 CEP83 GAS5 GATC MOSPD2 MIR663B SLC35A2 DGAT1 CENPH ZNF486 TIGD5 SPIDR ZNF600 RSRC1 ZNF134 RABGEF1 CHD3 MIR4513 SP4
SAMD10 UXS1 ATP6V1G2 TMEM67 SEM1 SAMD4B COPS7A POM121L2 PURG CDCA3 SSR4 NCLN NFIA PCBP1-AS1 CACNB3 MTG2 SLC33A2 ST20 PDCL FAM241B ADCY9 EEF1B2 PDCD2 DNAJC25 HMOX2
GTF3C1 RPL22 PIP4K2C RABEP2 DENR PDE6D ITGB1 PNPLA6 TEKT4P2 FKBP1A-SDCBP2 TOMM7 ZNF222 APOC1P1 MAP1S FEN1 TMEM72-AS1 POLDIP2 NDUFS7 LRSAM1 COMMD8 C1D UBA2 ZNF593 GFOD1 CHD9
HSPA8 IARS2 GPS1 PHF11 ZNF490 TIMM8B FUNDC1 ABHD14A-ACY1 ZNF408 PEMT SLC48A1 REXO4 ZNF548 RTCB ZNF622 PAFAH1B3 TSKU DNAJA1 ADGRF3 OPRL1 DNASE1L1 PTBP3 GNPNAT1 NKRF ANP32B
ZC3H18 SYF2 ZNF33A S100A13 ENO1 SNX11 FAM86C1P SEC61G RNF123 ACAD10 MIS12 CNPY3 CENPS-CORT NUDT1 MAP3K3 SERPINB8 WEE1 YIPF1 STX17 PDCL3 DNAJC19 LOC100506713 ZNRD2 ZNF569 CEACAM1
OSTM1 DRG2 PTAR1 ZWINT INPP5B SKAP2 PANK4 GPATCH2L TMEM106B TDRD3 SH3GL1 TESC DNAAF2 BMS1 DNM1L NDUFC2 SLC25A15 TUBB2A FBXL6 AFG1L FBXO34 C2CD2L SCO2 MKLN1 H2BC13
DTX3L ZC3H6 RBM45 YWHAG FAM120A PRPF31 LINC01547 CHMP2A MEAK7 LRRC8D STING1 FXR2 HARS2 ERAL1 RPS10-NUDT3 ESS2 RNASEH1 RNF10 SLC39A3 MORC3 ZNF333 SLIRP-OT1 TGIF2-RAB5IF CDC20 WDR6
TAX1BP1 NDUFS6 LOC728743 ANKRD12 WWP1 EXOSC1 ACVR2A ZNF772 NUDT5 ZNF776 TOMM22 EARS2 TTC28-AS1 PHB1 HSPE1 CXorf38 OAZ3 PNPLA4 ARHGAP5-AS1 GTF2H3 GUSBP2 AHI1-DT RNF19A YME1L1 ECSIT
EXOSC3 CHCHD3 REX1BD ZFPL1 MZT2B TSLIG1 SAMM50 CLINT1 CFAP298 SNRNP27 COL16A1 SOHLH1 DPYD GALK2 IDUA SIRT1 PTPN9 PRMT1 NDUFS1 AMZ2P1 CCNL1 SLC1A4 PFN4 ZNF800 KCTD14
RBM33 ANAPC16 SERTAD2 CNTD1 XPO5 MIR135B PGK1 NUDT15 GMPR2 EXOSC2 AJUBA SNHG9 USP36 ZKSCAN5 ZNF805 SGSH LOC100506023 ZNF682 CDC42SE2 HDAC1 CTTN UBE2V1 CCDC102B MTBP MAPKAPK3
ANKRD20A3P MIR200C EXT1 PCBD2 MARVELD2 ADSS2 LNX2 ZNF319 NF1 CLBA1 FBXO21 BYSL ATG9A UBALD1 ARG2 KLHL26 SURF6 TOMM6 ELMO2 RAD9A ATP13A2 SPICE1 TAF1 CMTM6 AGK
STT3B PDIA4 IL17RC RPS15 COQ6 SLC12A9 CA13 RIBC1 KDM4D THUMPD3 CREB3 ZNF544 RPS6KA4 DDB2 CPPED1 CYP4V2 TPX2 WDR47 TMX3 ATAD3A SRSF9 LYRM2 RLIM ERCC6L2-AS1 BLCAP
BICD2 UBE2T SNIP1 LBX2 SNHG5 TTLL1 GNA12 TAX1BP3 HNRNPA1 RRN3P3 FAF2 CCDC171 MEIS2 MITD1 ENTREP3 ANAPC5 LATS2 NFATC4 CPNE1 DUSP6 MRPL53 BTBD1 MCOLN1 THAP6 PCID2
KHNYN MAN2B2 BFAR SRSF11 NTAN1 TPI1P2 ZHX1-C8orf76 SKA2 NDOR1 FOXM1 HNRNPA2B1 TSR2 MIR4453 POLDIP3 TRAF3IP2 ZNF561 DDRGK1 LZTR1 SNX33 SRP14 IGDCC3 TPGS2 TIFA BRD3 MCU
SNORD42B BIN3 ANKS3 SNX13 TEX14 STX3 TENT5C RUSC1-AS1 MESD PHTF2 SNX27 PBRM1 APRT SACK1D KPNA1 METTL2B TMA16 LINC00240 SRA1 PSMD12 TMEM45A FBF1 DXO PPIL6 ADNP
SYNGR4 STXBP5 NIBAN2 CEP170B SLC2A8 GUCD1 CSTF2T OVCA2 MEMO1 CSNK1G1 THAP9 IMPA1 G3BP2 OPA3 BCAS3 STMN1 IL13RA1 BCL2L1 SDF4 RRP7A HCFC1 ZNF165 ZNF850 GTF2E1 PPP1R12A
BCAS2 MAL2 GPR108 TOGARAM1 RNF19B SLC25A33 SH3BP1 KCTD13 TANGO2 MIR3648-1 SLC39A9 RAD1 SNRNP70 GNB1 RRN3 RSPH3 LOC100289561 DHX35 SELENBP1 PCGF2 TM6SF2 DNAJC1 EFCAB7 LOC100131564 SNAP47
